# mst1

Organism: Homo sapiens
Source: Harmonizome dataset GeneRIF Biological Term Annotations
Set type: biological term
Association: gene-biological term associations from literature-supported statements describing functions of genes
Measurement: association by literature curation

macrophage stimulating 1. The protein encoded by this gene contains four kringle domains and a serine protease domain, similar to that found in hepatic growth factor. Despite the presence of the serine protease domain, the encoded protein may not have any proteolytic activity. The receptor for this protein is RON tyrosine kinase, which upon activation stimulates ciliary motility of ciliated epithelial lung cells. This protein is secreted and cleaved to form an alpha chain and a beta chain bridged by disulfide bonds. [provided by RefSeq, Jan 2010] (NCBI Entrez Gene Database, 4485)

Genes (38):
- AURKB (aurora kinase B)
- EZH2 (enhancer of zeste 2 polycomb repressive complex 2 subunit)
- PRDX1 (peroxiredoxin 1)
- MYC (MYC proto-oncogene, bHLH transcription factor)
- FOXO1 (forkhead box O1)
- PIK3CG (phosphatidylinositol-4,5-bisphosphate 3-kinase catalytic subunit gamma)
- MST1 (macrophage stimulating 1)
- DUOXA2 (dual oxidase maturation factor 2)
- CSNK1E (casein kinase 1 epsilon)
- PHLPP1 (PH domain and leucine rich repeat protein phosphatase 1)
- STK4 (serine/threonine kinase 4)
- PCMT1 (protein-L-isoaspartate (D-aspartate) O-methyltransferase)
- SLC6A14 (solute carrier family 6 member 14)
- RAN (RAN, member RAS oncogene family)
- PHLPP2 (PH domain and leucine rich repeat protein phosphatase 2)
- RASSF1 (Ras association domain family member 1)
- H2AX (H2A.X variant histone)
- PAX3 (paired box 3)
- STK3 (serine/threonine kinase 3)
- CYLD (CYLD lysine 63 deubiquitinase)
- BCL2 (BCL2 apoptosis regulator)
- BECN1 (beclin 1)
- SIRT1 (sirtuin 1)
- DAG1 (dystroglycan 1)
- USP4 (ubiquitin specific peptidase 4)
- ALDOB (aldolase, fructose-bisphosphate B)
- RCC1 (regulator of chromosome condensation 1)
- AKT1 (AKT serine/threonine kinase 1)
- TP53 (tumor protein p53)
- NDRG1 (N-myc downstream regulated 1)
- BRAF (B-Raf proto-oncogene, serine/threonine kinase)
- PI3 (peptidase inhibitor 3)
- GAPDH (glyceraldehyde-3-phosphate dehydrogenase)
- SAV1 (salvador family WW domain containing protein 1)
- TNNI3 (troponin I3, cardiac type)
- MOB4 (MOB family member 4, phocein)
- APEH (acylaminoacyl-peptide hydrolase)
- RASSF2 (Ras association domain family member 2)
